Organism: Homo sapiens
Source: Enrichr library Jensen DISEASES Curated 2025
Set type: genes associated with a disease
Resource: http://diseases.jensenlab.org/

Genes (9):
- DMP1 (dentin matrix acidic phosphoprotein 1)
- CP (ceruloplasmin)
- GALNT3 (polypeptide N-acetylgalactosaminyltransferase 3)
- ENPP1 (ectonucleotide pyrophosphatase/phosphodiesterase 1)
- CLCN5 (Cl-/H+ antiporter 5)
- FGF23 (fibroblast growth factor 23)
- PHEX (phosphate regulating endopeptidase X-linked)
- KL (klotho)
- SLC34A3 (solute carrier family 34 member 3)

Gene set: MINERAL METABOLISM DISEASE
